microRNA set: MTOR
Species: Homo sapiens
Database: miEAA, NPInter mature

microRNAs (32):
- hsa-miR-100-3p
- hsa-miR-1246
- hsa-miR-1264
- hsa-miR-1272
- hsa-miR-1292-5p
- hsa-miR-1323
- hsa-miR-135a-5p
- hsa-miR-135b-3p
- hsa-miR-138-2-3p
- hsa-miR-142-3p
- hsa-miR-181b-3p
- hsa-miR-2117
- hsa-miR-224-3p
- hsa-miR-3174
- hsa-miR-3182
- hsa-miR-338-3p
- hsa-miR-4256
- hsa-miR-4307
- hsa-miR-4312
- hsa-miR-4314
- hsa-miR-432-3p
- hsa-miR-548d-3p
- hsa-miR-548o-3p
- hsa-miR-548p
- hsa-miR-551b-3p
- hsa-miR-578
- hsa-miR-581
- hsa-miR-744-3p
- hsa-miR-758-3p
- hsa-miR-888-3p
- hsa-miR-99a-3p
- hsa-miR-99b-3p
